Gene set: Ganglioside GM3 (d18:1/26:1(17Z)))
Species: Homo sapiens
Database: Harmonizome dataset HMDB Metabolites of Enzymes
Link: http://www.hmdb.ca/metabolites/HMDB04849
Set type: metabolite
Association: protein-metabolite associations by manual literature curation
Measurement: association by literature curation

Genes (46):
B3GALT5, B3GNT5, B4GALNT1, CD1A, CD1B, CD1C, CD1D, CD1E, CPTP, GBA2, GBGT1, GLTP, GLTPD2, GM2A, GPAA1, HEXA, HEXB, LBP, NEU1, NEU2, NEU4, NPC2, PIGA, PIGB, PIGC,
PIGF, PIGG, PIGH, PIGK, PIGL, PIGM, PIGN, PIGO, PIGP, PIGQ, PIGS, PIGT, PIGU, PIGV, PIGW, PIGX, PIGY, PIGZ, PLEKHA8, PLEKHA8P1, ST3GAL5
